Compound: PD170083
Species: Homo sapiens
Database: Probes & Drugs

Targets (8):
- CCNA1 (cyclin A1): cellular pActivity 6.25
- CCNH (cyclin H): biochemical pActivity 5.41
- CCNT1 (cyclin T1): biochemical pActivity 6.29
- CDK13 (cyclin dependent kinase 13): covalent
- CDK2 (cyclin dependent kinase 2): cellular pActivity 6.25
- CDK7 (cyclin dependent kinase 7): biochemical pActivity 5.41
- CDK9 (cyclin dependent kinase 9): biochemical pActivity 6.29
- MNAT1 (MNAT1 component of CDK activating kinase): biochemical pActivity 5.41
